# import into cell

Organism: Homo sapiens
Source: Gene Ontology annotations
Aspect: biological process
Further genes annotated only to more specific terms: 612
Evidence codes: IEA electronic annotation; ISS sequence or structural similarity

The directed movement of some substance from outside of a cell into a cell. This may occur via transport across the plasma membrane or via endocytosis.

Genes annotated directly (1):
- TREM2 (triggering receptor expressed on myeloid cells 2): involved in, ISS (has input UniProtKB:P08226; occurs in microglial cell); IEA

Genes annotated directly: involved in, IEA (8):
- ITGA4 (integrin subunit alpha 4)
- SLC1A1 (solute carrier family 1 member 1)
- SLC1A2 (solute carrier family 1 member 2)
- SLC1A3 (solute carrier family 1 member 3)
- SLC1A4 (solute carrier family 1 member 4)
- SLC1A5 (solute carrier family 1 member 5)
- SLC1A6 (solute carrier family 1 member 6)
- SLC1A7 (solute carrier family 1 member 7)

Identifier: GO:0098657
Parent terms: is a transport
Child terms with annotated genes: neurotransmitter uptake (26); endocytosis (412); long-chain fatty acid import into cell (11); import across plasma membrane (189)
